Organism: Mus musculus
Source: miEAA, GO Annotations indirect mature

microRNAs (145):
- mmu-let-7b-5p
- mmu-miR-10a-5p
- mmu-miR-10b-5p
- mmu-miR-1195
- mmu-miR-1199-5p
- mmu-miR-124-3p
- mmu-miR-124-5p
- mmu-miR-129-1-3p
- mmu-miR-129-2-3p
- mmu-miR-129-5p
- mmu-miR-136-5p
- mmu-miR-138-5p
- mmu-miR-139-5p
- mmu-miR-142a-5p
- mmu-miR-143-5p
- mmu-miR-145a-5p
- mmu-miR-146a-5p
- mmu-miR-149-5p
- mmu-miR-155-3p
- mmu-miR-15a-5p
- mmu-miR-16-5p
- mmu-miR-17-5p
- mmu-miR-181a-5p
- mmu-miR-181b-5p
- mmu-miR-185-5p
- mmu-miR-1927
- mmu-miR-1934-5p
- mmu-miR-194-5p
- mmu-miR-1949
- mmu-miR-1954
- mmu-miR-199a-5p
- mmu-miR-19b-3p
- mmu-miR-1a-3p
- mmu-miR-1b-5p
- mmu-miR-202-3p
- mmu-miR-202-5p
- mmu-miR-204-5p
- mmu-miR-20b-5p
- mmu-miR-210-3p
- mmu-miR-219a-5p
- mmu-miR-21a-5p
- mmu-miR-22-3p
- mmu-miR-22-5p
- mmu-miR-223-3p
- mmu-miR-23b-3p
- mmu-miR-24-3p
- mmu-miR-26a-5p
- mmu-miR-290a-5p
- mmu-miR-292a-5p
- mmu-miR-297a-5p
- mmu-miR-297b-5p
- mmu-miR-297c-5p
- mmu-miR-298-5p
- mmu-miR-301b-3p
- mmu-miR-3057-5p
- mmu-miR-3065-5p
- mmu-miR-3068-5p
- mmu-miR-3069-3p
- mmu-miR-3076-5p
- mmu-miR-3077-3p
- mmu-miR-3082-5p
- mmu-miR-3089-5p
- mmu-miR-3095-3p
- mmu-miR-30a-5p
- mmu-miR-30c-5p
- mmu-miR-30e-5p
- mmu-miR-31-5p
- mmu-miR-3106-5p
- mmu-miR-324-3p
- mmu-miR-326-3p
- mmu-miR-329-3p
- mmu-miR-330-5p
- mmu-miR-339-5p
- mmu-miR-340-5p
- mmu-miR-342-3p
- mmu-miR-343
- mmu-miR-344d-3p
- mmu-miR-344e-3p
- mmu-miR-3473a
- mmu-miR-3473c
- mmu-miR-3474
- mmu-miR-3475-3p
- mmu-miR-34b-5p
- mmu-miR-34c-5p
- mmu-miR-350-3p
- mmu-miR-362-3p
- mmu-miR-362-5p
- mmu-miR-363-5p
- mmu-miR-369-3p
- mmu-miR-370-3p
- mmu-miR-374c-5p
- mmu-miR-375-3p
- mmu-miR-377-3p
- mmu-miR-378a-3p
- mmu-miR-410-3p
- mmu-miR-425-5p
- mmu-miR-466b-3p
- mmu-miR-466c-3p
- mmu-miR-466d-5p
- mmu-miR-466f
- mmu-miR-466f-3p
- mmu-miR-466h-3p
- mmu-miR-466h-5p
- mmu-miR-466i-3p
- mmu-miR-466i-5p
- mmu-miR-466j
- mmu-miR-466k
- mmu-miR-466l-5p
- mmu-miR-466m-3p
- mmu-miR-466m-5p
- mmu-miR-466n-5p
- mmu-miR-466o-3p
- mmu-miR-466p-3p
- mmu-miR-466q
- mmu-miR-467f
- mmu-miR-5098
- mmu-miR-5099
- mmu-miR-5101
- mmu-miR-5114
- mmu-miR-5133
- mmu-miR-5135
- mmu-miR-541-5p
- mmu-miR-543-3p
- mmu-miR-544-5p
- mmu-miR-546
- mmu-miR-568
- mmu-miR-592-5p
- mmu-miR-665-3p
- mmu-miR-669c-3p
- mmu-miR-669f-3p
- mmu-miR-669m-5p
- mmu-miR-703
- mmu-miR-706
- mmu-miR-709
- mmu-miR-712-5p
- mmu-miR-741-3p
- mmu-miR-758-3p
- mmu-miR-759
- mmu-miR-7b-5p
- mmu-miR-804
- mmu-miR-876-5p
- mmu-miR-882
- mmu-miR-883a-3p
- mmu-miR-883b-3p
- mmu-miR-9-5p

microRNA set: protein-containing complex assembly (GO:0065003)
